# H3K27me3 NT2-D1 hg19

Organism: Homo sapiens
Source: Enrichr library ENCODE Histone Modifications 2015
Set type: genes marked by a histone modification in a cell type, from ChIP-seq
Resource: http://genome.ucsc.edu/ENCODE/downloads.html

Genes (2000):
A4GALT, AAGAB, ABCA1, ABCA2, ABCA5, ABCB4, ABCC3, ABCC4, ABCC8, ABCG4, ABHD12B, ABHD14A, ABHD14A-ACY1, ABHD14B, ABO, ABTB1, ACADL, ACAT1, ACBD6, ACHE, ACOT12, ACOT2, ACOT4, ACP7, ACRBP,
ACSF3, ACTN2, ACVRL1, ADAM12, ADAMTS14, ADAMTS18, ADAMTS5, ADAP1, ADAP2, ADARB2, ADCY5, ADCY8, ADGB, ADGRB2, ADGRD1, ADGRD2, ADGRG6, ADORA1, ADPRH, ADRA1D, ADRA2B, ADRA2C, AFAP1L1, AFAP1L2, AFF2,
AGBL4, AGPAT2, AGPAT3, AHCY, AIFM2, AIFM3, AJAP1, AK4, AK5, AK7, AKAP12, AKR7A2, ALDH1L2, ALKAL1, ALKAL2, ALOX15, ALOX15P1, ALX3, AMER2, AMER3, AMIGO1, AMIGO2, AMPD3, AMPH, ANK3,
ANKDD1A, ANKRD13B, ANKRD20A11P, ANKRD26P3, ANKRD29, ANKRD30B, ANKRD30BL, ANKRD34A, ANKRD34C, ANKRD42, ANKRD53, ANKRD6, ANKRD63, ANKS6, ANO2, ANPEP, ANXA2P2, ANXA2R, ANXA3, APBB1IP, APCDD1L, APH1B, APLN, APLP1, AQP7,
AQP7P1, ARFGAP3, ARHGAP22, ARHGAP31, ARHGAP44, ARHGAP45, ARHGAP8, ARHGAP9, ARHGDIG, ARHGEF1, ARHGEF26, ARHGEF26-AS1, ARHGEF37, ARHGEF38, ARID3C, ARK2C, ARL10, ARMC3, ARSB, ASAH1, ASB13, ASCL2, ASIC4, ASPG, ATF6,
ATL1, ATP10A, ATP12A, ATP1A3, ATP1B2, ATP2B2, ATP2C2, ATP5F1D, ATP6V1C2, ATP7B, ATP8A2, ATP9A, AZIN2, B3GALNT1, B3GAT2, B3GNT3, B3GNT4, B3GNT5, B4GALNT1, B4GALNT2, BAALC, BAALC-AS2, BATF3, BBC3, BBS5,
BCAN, BCAR3, BCL2L10, BCL6B, BCOR, BCRP2, BEND4, BHLHE40, BHLHE41, BICDL2, BIVM, BLMH, BLVRA, BMERB1, BMI1, BMP3, BMP8B, BPIFA1, BPNT2, BRD7, BRF1, BRME1, BSG, BSND, BSPRY,
BST1, BTC, BTG3, C10orf53, C10orf67, C12orf75, C1orf159, C1QL2, C1QL3, C1QTNF1, C1QTNF2, C1QTNF4, C1QTNF5, C2CD4A, C2orf15, C3orf80, C3P1, C4orf36, C5orf52, C6orf132, C7orf57, C8orf34, C9orf152, C9orf50, C9orf78,
CA12, CA4, CA9, CACNA1B, CACNA1G, CACNG2, CACNG4, CACNG6, CADM3, CALB2, CALCB, CALCR, CALHM6, CAMK1, CAMSAP3, CARD10, CARD11, CARMIL2, CARMIL3, CARNS1, CARTPT, CASC15, CASP2, CASR, CAV2,
CBFB, CBLN3, CBLN4, CBR1, CBR3, CBS, CC2D1A, CCDC110, CCDC13, CCDC170, CCDC175, CCDC177, CCDC186, CCDC60, CCDC69, CCDC78, CCDC85B, CCKBR, CCN3, CCNA1, CCND2, CCNE2, CCNI2, CCSER1, CD160,
CD300LF, CD302, CD34, CD38, CD44, CD47, CD81, CD83, CD8A, CD8B, CDC20B, CDCP1, CDH1, CDH13, CDH15, CDH18, CDH3, CDKL1, CDKN3, CDON, CDRT15P3, CEACAM21, CEACAM4, CEACAM7, CECR7,
CELF6, CELSR2, CELSR3, CENPV, CEP19, CEP85, CER1, CFAP161, CFAP276, CFAP46, CFAP47, CFAP58, CFAP69, CFAP73, CFAP74, CFAP77, CFAP90, CFAP91, CFAP97D1, CFTR, CGB7, CGNL1, CH25H, CHAC1, CHAF1B,
CHCT1, CHDH, CHGB, CHL1, CHMP7, CHN2, CHP2, CHPT1, CHRNA2, CHRNA3, CHRNA4, CHST13, CHST6, CHST9, CIART, CIMAP3, CLDN11, CLDN3, CLDN5, CLDN7, CLDN9, CLEC11A, CLEC2L, CLIP4, CLN5,
CLSTN1, CLSTN3, CLTB, CLTCL1, CLVS2, CLXN, CMTM1, CMTM7, CNGA3, CNPY1, CNR1, CNTN1, CNTN2, CNTNAP4, CNTNAP5, COCH, COL11A1, COL15A1, COL19A1, COL1A1, COL4A3, COL4A4, COL5A3, COL6A5, COL8A1,
COL9A2, COLCA1, COLGALT2, COMMD3, COMMD3-BMI1, COPZ2, COQ8A, CORIN, CORO6, CORO7, CORO7-PAM16, COX6B2, COX6C, COXFA4L2, COXFA4L3, CPE, CPED1, CPLANE2, CPLX2, CPLX3, CPNE7, CPNE9, CPQ, CRABP1, CRACR2B,
CRB3, CRCT1, CRH, CRIP1, CRMA, CRYBG1, CRYL1, CSDC2, CSGALNACT1, CSMD3, CSPG5, CTBS, CTDSP1, CTSH, CTTNBP2, CWH43, CXCL1, CXCL14, CXCL16, CXCL3, CXCR4, CYB5R1, CYBRD1, CYLD, CYP1A1,
CYP1A2, CYP27A1, CYP2J2, CYP4X1, CYP8B1, CYYR1, DAAM2, DAB1, DAW1, DBX1, DCAF4, DCC, DDAH1, DDHD2, DDX60, DEFB119, DEFB132, DEGS2, DENND5B, DEUP1, DGAT2, DGKD, DGKG, DGKI, DHRS7,
DHX40, DHX57, DIABLO, DIPK1B, DIPK1C, DIRAS2, DIRAS3, DISC1, DISP3, DKK2, DLEC1, DLG3, DLGAP2, DLK1, DLK2, DMKN, DMRT1, DMRT2, DMRTA2, DMTN, DNAAF11, DNAH10, DNAH8, DNAI1, DNAI2,
DNM3, DOC2A, DOCK8-AS1, DOK1, DOK5, DPF1, DPP4, DPP6, DPP7, DPY19L2, DPY19L2P2, DPY19L2P3, DPY19L2P4, DPYSL3, DRC11, DRD5, DRGX, DTX1, DTX3L, DUOX2, DUOXA2, DUSP15, DUSP2, DUSP26, DYNC1H1,
DYNLT5, DYRK4, DYSF, E2F8, ECT2L, EDARADD, EDN1, EDNRA, EEF1A2, EFEMP1, EFL1, EFNA4, EGFL6, EGFR, EGLN1, EHBP1L1, EHD1, EIF2AK2, EIF4E3, ELAVL3, ELFN2, ELOVL2, ELOVL4, ELOVL5, ENO2,
ENPP4, ENTPD3, ENTPD4, ENTREP1, EPB41L3, EPHA10, EPHA3, EPHA6, EPHB6, EPHX2, EPHX4, EPN3, EPO, EPOP, EPS15L1, EPS8L1, EPSTI1, ERCC6, EREG, ERICH6B, ERMP1, ERN2, ERRFI1, ERVMER34-1, ESPN,
ESRP2, ETHE1, ETNK2, ETV7, EVA1C, EVC2, EXOC3L2, EYA2, EZH1, F12, F13A1, F5, FAAH, FABP5P3, FADS6, FAIM2, FAM110D, FAM111A, FAM131C, FAM135B, FAM153CP, FAM163A, FAM171A2, FAM174B, FAM184B,
FAM20A, FAM219A, FAM222A, FAM234B, FAM241B, FAM3B, FAM78A, FAS, FBLL1, FBXL16, FBXO15, FBXO21, FBXO39, FCHO1, FCRLB, FERD3L, FEZ1, FEZF2, FFAR2, FFAR4, FGD3, FGF11, FGF18, FGF20, FGF23,
FGF4, FGF5, FGL2, FIGLA, FKTN, FLJ12825, FLJ22184, FLJ42351, FLJ43390, FLJ45983, FLJ46257, FLNA, FMNL1, FMO5, FN3K, FN3KRP, FNDC4, FNDC8, FOLH1, FOXC1, FOXD2-AS1, FOXD4, FOXD4L1, FOXE1, FOXG1,
FREM3, FRMD4A, FRMD4B, FRMD5, FRMPD4, FRRS1L, FSCN2, FSTL3, FSTL4, FXYD5, FXYD6, FXYD6-FXYD2, G0S2, GABRA5, GADL1, GAL, GALNT12, GALNT15, GALNT17, GALNTL6, GALR1, GALR2, GAS2L3, GAS6, GASK1A,
GATA2, GATA4, GATA5, GBGT1, GCAT, GCGR, GCKR, GDAP1L1, GFAP, GFI1B, GFRA2, GFRA3, GGACT, GGT7, GGTA1P, GHSR, GIMAP8, GIPC2, GIPC3, GJA10, GJA3, GJB2, GJB3, GLB1L3, GLCE,
GLDC, GLIS3, GLP1R, GLRA1, GLRB, GLS2, GLT1D1, GLT8D2, GLYCAM1, GMPR, GNAL, GNG13, GNG8, GNL2, GNMT, GOLT1A, GP1BB, GPAT3, GPM6A, GPM6B, GPR12, GPR135, GPR139, GPR148, GPR153,
GPR157, GPR26, GPR37L1, GPR68, GPR83, GPRASP1, GPRIN1, GPRIN2, GRB7, GREM1, GREM2, GRIA1, GRIA4, GRIK1, GRIN2B, GRIN2C, GRIN3A, GRIN3B, GRM1, GRM4, GRM6, GRM7, GRP, GSG1L, GSTM3,
GUCY1A1, GUCY1B1, GUSBP5, GYPC, H3-4, HADH, HAGHL, HAP1, HAPLN1, HAPLN3, HAPLN4, HAR1A, HAR1B, HBA1, HBQ1, HCK, HCRTR2, HELT, HEMGN, HENMT1, HERC6, HES3, HES5, HES7, HESX1,
HEXD, HHAT, HHIPL1, HIC1, HID1, HLA-H, HLF, HLTF, HMGCLL1, HOATZ, HOMER2, HORMAD2, HOXA4, HOXA6, HOXB1, HOXB2, HOXB4, HOXB7, HOXB9, HOXC13, HOXC4, HOXC5, HOXC6, HOXD10, HOXD11,
HOXD3, HOXD8, HPGD, HPSE, HR, HRAS, HS1BP3, HS3ST1, HS3ST6, HSD11B2, HSD52, HSPA12B, HTATIP2, HTR1A, HTR1E, HTR6, HTRA3, HTRA4, HYMAI, ICA1, ICA1L, ICAM1, IDNK, IFIH1, IFIT5,
IFNLR1, IGF2, IGFBP1, IGFBP6, IGFL1, IGFN1, IGSF9, IKZF3, IL11, IL12A, IL12RB2, IL15, IL15RA, IL17RB, IL17REL, IL27RA, IL2RG, IL36R, IL4R, IL7, ILDR1, ILDR2, IMPDH1, INGX, INHBA,
INHBB, INPP1, INPP4B, INTS4P1, IQCH, IQGAP3, IQSEC2, IQSEC3, IRAG1-AS1, IRAK2, IRAK3, IRF5, IRX6, ISCA1, ISM1, ISM2, ISOC2, ITGA2, ITGA4, ITGA6, ITGA7, ITGB3, ITGB4, ITK, ITPR2,
ITPR3, ITPRID2, JAM3, JHY, JMY, JPH1, JUNB, KANK3, KCNA5, KCNA6, KCNA7, KCNAB3, KCNB1, KCNC4, KCNF1, KCNG1, KCNH4, KCNIP1, KCNJ11, KCNJ12, KCNJ3, KCNJ5, KCNK1, KCNK10, KCNK15,
KCNK6, KCNN1, KCNN3, KCNQ1DN, KCNQ5, KCNS1, KCNV1, KDELR3, KDF1, KHDC3L, KIAA0930, KIAA1217, KIAA1614, KIAA1755, KIF12, KIF17, KIF19, KIF26B, KIRREL3, KISS1R, KITLG, KLC2, KLC3, KLF1, KLF12,
KLF2, KLHDC1, KLHL1, KLHL10, KLHL14, KLHL35, KLHL36, KLK10, KLK15, KLK3, KRT36, KRT7, KRT8P41, KRTAP12-1, KRTAP16-1, KRTAP5-11, KRTAP5-3, L3MBTL3, L3MBTL4, LAD1, LAMA3, LAMB1, LAMC2, LAMC3, LANCL3,
LARGE2, LAYN, LCE5A, LCN15, LEFTY2, LGALS13, LGALS3, LGALS8-AS1, LGI3, LGR5, LGR6, LHFPL3, LHFPL4, LHX3, LHX9, LIF, LILRA3, LILRB5, LIMK2, LINC-PINT, LINC00028, LINC00092, LINC00229, LINC00336, LINC00421,
LINC00474, LINC00475, LINC00485, LINC00574, LINC00954, LINC00955, LINC01530, LINC01600, LINC01621, LINC02381, LINC02716, LINC02872, LINC02908, LINGO1, LINGO3, LIPE, LIPG, LKAAEAR1, LMF1, LMO1, LMOD1, LMTK1, LMTK3, LOC100126784, LOC100128264,
LOC100128811, LOC100130522, LOC100131320, LOC100132111, LOC100132526, LOC100132891, LOC100192378, LOC100192426, LOC100240735, LOC100271722, LOC100286793, LOC100286979, LOC100287216, LOC100288748, LOC100288974, LOC100289178, LOC100302640, LOC100499489, LOC100505483, LOC100505622, LOC100506394, LOC100506409, LOC100506757, LOC100507064, LOC100507421,
LOC100507588, LOC100507589, LOC100652739, LOC113230, LOC145663, LOC145783, LOC149950, LOC151300, LOC200726, LOC253044, LOC255130, LOC255167, LOC283050, LOC283332, LOC283392, LOC283914, LOC284578, LOC284648, LOC284788, LOC284798, LOC284801, LOC285768, LOC286189, LOC339529, LOC340037,
LOC344595, LOC389023, LOC389033, LOC389332, LOC389493, LOC389791, LOC392232, LOC400456, LOC401052, LOC401463, LOC440040, LOC440461, LOC440563, LOC441461, LOC442421, LOC442497, LOC554223, LOC643201, LOC644189, LOC645166, LOC648691, LOC648809, LOC727710, LOC728012, LOC728084,
LOC728739, LOC91149, LORICRIN, LOX, LPAR1, LRATD1, LRCH2, LRGUK, LRIG1, LRP3, LRP5, LRPAP1, LRRC15, LRRC3B, LRRC56, LRRC71, LRRCC1, LRRFIP1, LRRK2, LRTM2, LTBR, LURAP1L, LUZP2, LYPD3, LYPD5,
LZTR1, LZTS3, MAB21L2, MADCAM1, MAFF, MAGEL2, MAGI2, MAK, MAL, MAL2, MAN2A2, MANEAL, MANSC1, MAOA, MAP6, MAPK11, MAPK13, MAPK8IP1, MAPRE2, MARCHF1, MARCHF2, MARCHF8, MARK2P9, MAST1, MAST3,
MATK, MATN2, MBNL1, MBNL1-AS1, MC3R, MC5R, MCC, MCF2L-AS1, MCF2L2, MCHR2, MCUB, MDFIC, ME3, MECR, MEDAG, MEFV, MEGF11, MEGF8, MEIOB, MEIOC, MEOX2, MESP1, MESP2, MFRP, MFSD1,
MFSD6, MGAT3, MGAT5B, MGC12916, MGC2889, MGLL, MIAT, MICAL3, MIP, MIR10B, MIR1179, MIR1253, MIR1257, MIR125B1, MIR1260A, MIR1275, MIR132, MIR146B, MIR152, MIR181C, MIR181D, MIR183, MIR190B, MIR193A, MIR193B,
MIR2114, MIR212, MIR3131, MIR3132, MIR3147, MIR3185, MIR3649, MIR3678, MIR375, MIR378D1, MIR378D2, MIR4277, MIR4281, MIR4291, MIR4323, MIR4325, MIR449C, MIR4505, MIR4634, MIR4687, MIR4740, MIR4752, MIR4792, MIR4795, MIR618,
MIR650, MIR663A, MIR663B, MIR7-3, MIR9-1, MIR9-3, MIR96, MKX, MLF1, MLKL, MLPH, MLXIPL, MMP11, MMP25, MMP28, MNX1, MNX1-AS1, MOCOS, MOGAT1, MORN2, MOS, MOXD1, MPHOSPH6, MPND, MPPE1,
MPRIP, MPV17L, MRAP2, MROH5, MRPS25, MST1R, MSX2P1, MT1B, MT1DP, MT1E, MT1L, MT3, MTMR6, MTURN, MTX2, MX1, MYCBPAP, MYH11, MYH14, MYL9, MYLK, MYO15B, MYO1C, MYO5C, MYO6,
MYOM2, MYORG, MYRF, NACAD, NAGS, NAP1L5, NAT16, NATD1, NAV1, NBL1, NBPF1, NCALD, NCAM2, NCCRP1, NCR3LG1, NDFIP2, NDNF, NDP, NDUFB10, NEBL, NECAB1, NECAB2, NEFH, NEIL1, NEK10,
NEK3, NELL1, NENF, NEURL1, NEUROD6, NFAM1, NFATC2, NFKBIB, NGB, NHERF2, NIBAN1, NIM1K, NIPAL4, NKPD1, NKX2-6, NKX6-2, NLGN1, NLGN3, NLGN4X, NLRP14, NMBR, NMNAT2, NOC2L, NODAL, NOS1,
NOTO, NPAS4, NPB, NPDC1, NPFFR1, NPFFR2, NPHS2, NPL, NPM2, NPPC, NPR2, NPTX1, NPW, NPY, NPY2R, NPY4R, NPY5R, NR0B1, NR1D1, NR2F1, NR4A1, NR4A2, NRG1, NRIP3, NRROS,
NRSN1, NT5C3B, NTRK1, NTRK2, NTRK3, NTSR1, NTSR2, NUDT14, NUDT19, NWD2, NXNL1, OAS3, ODAD2, OGFOD3, OGFR, OLFM1, OLFM3, OLFML2A, OLFML2B, OLIG1, OOEP, OPA1, OPCML, OPRD1, OPRL1,
OPRM1, OR10AD1, OR10H4, OR1I1, OR1J4, OR2S2, OR4D1, OR4D2, OR5AU1, OR6S1, OR7G3, OSBPL10, OSR2, OTOP1, OTX2-AS1, OVOL1, OVOL2, OXCT2, OXT, P2RX4, P4HA1, P4HA3, PABPC1L2A, PACRG, PACSIN1,
PAK6-AS1, PALM3, PAQR5, PAQR9, PARD3B, PARP14, PARP8, PARP9, PAX4, PAX5, PAX7, PCAT19, PCDH20, PCDH8, PCDHAC2, PCGF3, PCP2, PCP4L1, PCSK2, PCSK9, PCYT2, PDE1C, PDE4B, PDGFB, PDGFRB,
PDGFRL, PDIA5, PDLIM4, PDZRN4, PEAK3, PEAR1, PECR, PEG10, PER2, PEX11A, PFN3, PGBD1, PGF, PGM5, PGM5-AS1, PGR, PHETA2, PHF20, PHLDA3, PHLDB1, PHLDB3, PHYHIP, PHYHIPL, PIANP, PIEZO2,
PIGX, PIGZ, PIK3R5, PIP4K2A, PKDREJ, PKHD1L1, PLA2G15, PLA2G7, PLA2R1, PLAAT3, PLAC9, PLAGL1, PLAUR, PLBD1, PLCB1, PLCE1, PLCXD1, PLCXD3, PLEKHD1, PLEKHG3, PLEKHG6, PLIN4, PLIN5, PLK3, PLK5,
PLPP4, PLPPR4, PLXDC1, PM20D2, PNMA8A, PNMT, PNPLA5, PODN, POGLUT2, POLB, POLR3GL, POPDC1-AS1, POU2AF3, POU2F2, POU4F3, POU6F2, PP12613, PPARD, PPIL6, PPM1E, PPM1J, PPM1M, PPM1N, PPP1R14A, PPP1R1B,
PPP1R36, PPP1R3B, PPP1R3G, PPP2R5B, PRAC1, PRAC2, PRAME, PRDM11, PRDM16, PRDM2, PRDX2, PRELID2, PREX1, PRG3, PRICKLE4, PRKAG2, PROK2, PRR16, PRR18, PRR25, PRR35, PRR7, PRRG4, PRRT1, PRRT4,
PRRX2, PRSS16, PRSS23, PRTN3, PRUNE2, PSTPIP2, PTCH1, PTCH2, PTCHD4, PTGDR, PTGDS, PTGER2, PTGER3, PTGES, PTGES2, PTGS1, PTH2R, PTP4A1, PTPN18, PTPN5, PTPRF, PTPRN, PTPRO, PTPRR, PTPRU,
PTX3, PURA, PVALEF, PVR, PXDC1, PXK, PXMP4, PYCARD, PYDC1, PYGO1, PYY, QRFPR, R3HDM4, R3HDML, RAB11FIP4, RAB26, RAB27A, RAB27B, RAB29, RAB31, RAB33A, RAB37, RAB3A, RAB3B, RAB3IL1,
RAB42, RAB6C, RAB6D, RAD51D, RAD51L3-RFFL, RAD9A, RAD9B, RAMP1, RAMP3, RAPGEF4, RAPGEF5, RARRES1, RASA4CP, RASD1, RASD2, RASEF, RASGEF1A, RASGEF1C, RASL10A, RASSF1, RASSF5, RBFOX1, RBM20, RBM24, RBP5,
RBP7, RCN2, RCSD1, REEP6, RELN, REM1, REPS2, REREP3, RERG, RETN, RETREG1, RFTN1, RFX4, RFX6, RFX8, RGL3, RGS11, RGS19, RGS7BP, RGSL1, RHBDL1, RHBDL3, RHBG, RHCG, RHOD,
RHPN1, RHPN1-AS1, RHPN2, RIBC2, RIC3, RILPL2, RIMKLA, RIMS3, RIN3, RIPK4, RIPOR2, RIPPLY2, RIPPLY3, RNF130, RNF141, RNF144B, RNF149, RNF152, RNF175, RNF180, RNF224, RNF39, RNPS1, ROPN1B, RPA2,
RPL10A, RPL31, RPS6KA2, RPS6KL1, RRAD, RSPH1, RSPO2, RTBDN, RTN1, RTN4RL1, RUBCNL, RXFP3, RXYLT1, RYR1, RYR3, S1PR5, SAMD10, SAMD12-AS1, SAPCD2, SATB1, SAXO2, SCARA3, SCCPDH, SCD5, SCG3,
SCIN, SCNN1B, SCP2, SCRT2, SDK1, SEC14L2, SEC31B, SEMA3F, SEMA5B, SEPT5-GP1BB, SEPTIN3, SEPTIN5, SEPTIN6, SEPTIN9, SERINC2, SERP2, SETBP1, SEZ6, SFRP2, SFXN4, SGCE, SGIP1, SGK1, SGK3, SGPP1,
SGPP2, SH2D7, SH3BP2, SH3GL2, SH3RF3, SHANK1, SHC2, SHD, SHE, SHFL, SHISA3, SHISA4, SHISA8, SHISAL2A, SHISAL2B, SHMT2, SHOX, SHQ1, SHROOM1, SIGIRR, SIGLEC14, SIGLEC6, SIRPA, SIX6, SKAP1,
SLC12A8, SLC15A1, SLC16A11, SLC16A12, SLC16A14, SLC16A3, SLC17A6, SLC17A7, SLC18A2, SLC1A1, SLC1A3, SLC22A31, SLC25A19, SLC26A4, SLC27A2, SLC2A6, SLC2A9, SLC30A2, SLC30A3, SLC32A1, SLC34A2, SLC35D3, SLC35F4, SLC35G2, SLC38A3,
SLC38A4, SLC38A7, SLC39A3, SLC43A1, SLC46A1, SLC46A2, SLC47A1, SLC4A10, SLC4A4, SLC5A5, SLC5A7, SLC5A8, SLC5A9, SLC60A1, SLC66A3, SLC6A11, SLC6A17, SLC6A20, SLC7A10, SLC7A14, SLC7A6, SLC8A3, SLC8B1, SLC9A2, SLC9A5,
SLC9A7, SLC9B2, SLCO5A1, SMARCD3, SMC1B, SMIM3, SMIM43, SMOC1, SMOC2, SMPDL3A, SNED1, SNHG12, SNHG28, SNX22, SNX31, SNX7, SOCS6, SORBS2, SORBS3, SOWAHB, SOX1, SOX21, SOX3, SOX7, SOX8,
SP6, SP7, SP9, SPAG8, SPATA32, SPATA6L, SPATA7, SPATS2L, SPDYA, SPHK1, SPHKAP, SPINT1, SPOCK3, SPON1, SPTBN4, SPTSSB, SQOR, SRD5A2, SRGAP1, SRP68, SRPX, SRRM3, SSTR5, ST14, ST6GAL2,
ST6GALNAC2, ST6GALNAC4, ST6GALNAC6, ST8SIA4, ST8SIA6, STAC, STAC2, STAP2, STARD5, STAT4, STBD1, STC1, STEAP3, STEAP4, STIMATE, STIMATE-MUSTN1, STK32B, STMN2, STMN4, STMND1, STX17, STX1A, STXBP6, SUGCT, SULF2,
SUSD4, SVEP1, SYBU, SYK, SYNC, SYNE1, SYNGR4, SYNPO2, SYNPR, SYPL2, SYT11, SYT15, SYT2, SYT5, SYT6, SYTL4, TACC1, TACR1, TACSTD2, TAGLN3, TAMALIN, TAMM41, TANGO2, TASOR, TBC1D1,
TBC1D21, TBC1D2B, TBC1D30, TBCA, TBR1, TBX1, TBX15, TBX4, TCTN2, TDRD10, TDRD7, TEKT1, TEKT2, TEKT3, TES, TESC, TEX19, TEX26, TEX30, TF, TFAP2E, TFRC, TGFB2, TGFBI, TGFBR2,
THBS4, THRA, THSD7A, TICAM1, TIFA, TIMP3, TINCR, TIRAP, TJP1, TLCD2, TLCD3B, TLE5, TLR2, TLX2, TLX3, TM7SF3, TMC8, TMCO4, TMEM117, TMEM151A, TMEM154, TMEM169, TMEM171, TMEM176B, TMEM179,
TMEM181, TMEM196, TMEM202, TMEM221, TMEM235, TMEM26, TMEM37, TMEM38A, TMEM54, TMEM61, TMEM62, TMEM72, TMEM74B, TMEM8B, TMIE, TMPPE, TMTC1, TNFRSF10C, TNFRSF11A, TNFRSF11B, TNFRSF1B, TNFRSF8, TNFSF12, TNFSF12-TNFSF13, TNFSF8,
TNFSF9, TNK1, TOM1L2, TOMM20L, TOX2, TOX3, TP73, TPPP, TPSB2, TRAF1, TRANK1, TRHDE, TRIL, TRIM25, TRIM36, TRIM58, TRIM67, TRIM72, TRPA1, TRPC3, TRPC4, TRPM4, TRPM6, TSC22D3, TSEN2,
TSHR, TSHZ1, TSPAN11, TSPAN7, TSPEAR, TSPO, TTC38, TTC39A, TTC4, TTC9B, TTLL6, TTLL9, TTPA, TUBA4A, TUBA8, TVP23A, TWIST1, TXNRD1, UBE2E2, UBE2Q2, UBL4B, UCP1, UGT8, ULK2, UPK3A,
URAD, USH1C, USH1G, USP18, USP20, USP3, VAMP5, VGF, VGLL4, VPS29, VSNL1, VSTM2L, VSX1, VWA1, VWA2, VWA3B, VWA5B2, VWC2, VWC2L, VWCE, VWDE, WDFY1, WDR6, WDR93, WFDC1,
WHRN, WIF1, WNK2, WNT10B, WNT2, WNT2B, WNT3, WNT6, WNT7A, WNT7B, XYLB, YBX3P1, ZBTB7C, ZBTB8A, ZC3HAV1, ZEB2, ZFP3, ZFR2, ZIC1, ZKSCAN8, ZMIZ2, ZMYND11, ZMYND15, ZNF212, ZNF214,
ZNF232, ZNF284, ZNF287, ZNF319, ZNF324B, ZNF365, ZNF37BP, ZNF382, ZNF396, ZNF436, ZNF442, ZNF503-AS1, ZNF529, ZNF536, ZNF599, ZNF665, ZNF696, ZNF709, ZNF781, ZNF804A, ZNF841, ZNF853, ZNG1C, ZNG1E, ZNRF2P2
